Organism: Homo sapiens
Source: Harmonizome dataset COMPARTMENTS Curated Protein Localization Evidence Scores
Set type: cellular component
Association: protein-cellular component associations by integrating evidence from manual literature curation
Measurement: association by literature curation

Genes (130):
RASSF9, VAMP2, SEC13, GABRA2, HIP1, TYRP1, AP1M2, AP2A1, AP1M1, AMPH, DIPK2A, SYN3, AP2S1, SREBF1, COPG2, AFTPH, SEC24D, SEC24C, COPB1, COPZ1, COPZ2, DTNBP1, SEC31A, SEC31B, TICAM2,
SREBF2, TMED2, TMED7, DAB2, AP2M1, SYP, AP1G2, SCYL1, SLC17A5, SYT4, SYT1, MYO6, COPB2, AP1S1, AP1B1, HIP1R, NCALD, CEMIP, VMA21, COPA, HLA-DRB1, HLA-DRB4, MCFD2, HLA-DRB5, COPE,
SEMA4C, SEC24B, SEC24A, HSPA8, NECAP2, COPG1, FCGR1BP, CD207, LMAN1, DNAJC5, CLTA, CLTC, ICA1, RAB3A, HLA-DPB1, SEC23A, HLA-DRA, CD74, OTOF, FCGR1A, HLA-DQB1, ARCN1, SLC17A8, HLA-DQA1, AP2B1,
TMED3, SLC32A1, HLA-DQA2, B2M, AP2A2, HLA-F, HLA-G, HLA-A, HLA-DQB3, HLA-DQB2, TMEM163, SLC18A3, SLC18A2, SLC18A1, SLC17A6, SLC17A7, HLA-B, LDLR, APOB, ROR2, SAR1B, SYNRG, WNT5A, SGIP1, SH3GL2,
GAD1, GAD2, HLA-E, HLA-DPA1, HLA-C, HLA-DRB3, FZD2, FZD4, FZD5, SYPL2, SYPL1, SYNPR, AP1G1, USO1, SYNGR1, SLC30A3, DENND1A, STX1A, SV2A, CLTB, SEC23B, CACFD1, DRD2, SCAMP1, EPS15,
EPN2, VAMP3, PI4K2A, NECAP1, CLTCL1

Set: coated vesicle membrane
The lipid bilayer surrounding a coated vesicle. (Gene Ontology, GO_0030662)
